# PMC9013323-13577 2022 685 MOESM7 ESM.docx-17-MXD1 MXD1

Organism: Homo sapiens
Source: Enrichr library Rummagene transcription factors
Set type: gene sets mined from supplementary tables of open-access papers
Resource: https://rummagene.com/

Genes (59):
AGFG1, MERTK, FMNL2, TCF7L1, MAP3K20, STEAP3, MAT2A, RNF24, R3HDM1, RALB, TMX4, SLC9A2, CCDC138, PLAGL2, SPATA2, ZCCHC3, BBS5, DDX18, RRBP1, ITGAV, GAD1, ATP9A, RBM12, NAPB, SH3BP4,
LYPD6, ATRN, CCNYL3, B4GALT5, GPD2, MFSD6, PCNA, ARFRP1, PRNP, TMEM230, ZNF512B, SEMA4F, TBC1D20, FAM117B, CCNYL1, NAB1, BMP2, CERS6, NSFL1C, CCNYL2, ITGA6, KYNU, BCL2L11, NFS1, NRP2,
MCM8, SIRPA, TRIB3, RPIA, KCNE4, TMEM169, CENPB, ATG16L1, HNRNPA3

Study: PMC9013323
